Gene list: Copper
Species: Homo sapiens
Database: Harmonizome dataset CTD Gene-Chemical Interactions
Link: http://ctdbase.org/detail.go?type=chem&acc=D003300
Set type: chemical
Association: gene-chemical associations by manual literature curation
Measurement: association by literature curation

Genes (370):
PKM ACO2 PLAT IL5 FASN EP300 EIF6 KRT8 PRDX6 AR RPSA MAPK9 YWHAZ EGFR GOT1 CAT CDK7 SH2B1 GSTA1 NGB ATF2 GSS LAMB3 SP3 LPA
ITGAM FBN1 GPC1 MPO BAD YWHAB SNCA PTH MT2A ALAD VIM HSP90B1 ABL1 HEPHL1 ANXA5 SP1 TIMP1 LATS2 TSNAX CDKN1C ITGA2 CCND2 SRSF1 AOC1 NHERF1
CDKN2A MMP3 SRSF5 CHAF1A CASP9 THRSP CHEK2 IFNG ACTG1 APAF1 COMMD1 HNF4A SNRPB BAK1 SYNCRIP HSPA5 BCL2L11 SLC31A1 STEAP3 MMP2 LYAR SNRPA MT-CO1 NQO1 GSTA2
UGDH PRPF3 MAPK8 CYB5R3 SFPQ ARNT APLP2 HSPB6 FAS F8 HSP90AA1 SPARC HSPD1 RELA LCAT DDT RBM28 PRKCA HRG ITGA5 DDX21 KHDRBS1 TIMP2 U2AF1 BCL2
RACK1 SRC COX4I1 STAT3 LAMP1 GRIN1 HPX CDC37 IDH3A SLC11A1 MAPT TF VEGFA TP53 PAM SELE BAX NMT1 IGFBP3 P2RX4 LOX CYP2E1 MKI67 F3 DRD4
ATP7B GABPA CP PGAM1 SOD3 AKT2 DLD AKR1B1 HFE SCO1 CASP7 FBLN5 AKT1 UBE2I SMARCA2 TTR S100A13 HNRNPH3 DRD2 BCL2L1 TUBB TYR WASF1 SNRPG ENO1
IL6 PCBP1 ARG2 SERPINE1 PON1 FOS IL10 MT-CO2 CCNDBP1 S100A8 ALB GLUL MAP2K4 EIF2AK1 EDN1 INS PTGES3 TKT TRAF6 HNRNPK HTN3 SOD2 OPRK1 HNRNPA2B1 SNRPC
SOD1 FGF1 H1-5 PCBP2 CYP1A1 SYP AKR1A1 RAF1 IGF1R JUN RAD50 ANXA1 CLU PSME1 RANBP1 HTT LCN2 ABCB1 TRPV1 CALR CREB1 TRH GPX1 PRND NUMA1
P2RX2 ELN SYT1 TNIK SRSF2 NDUFA9 NFKBIA CASP3 STIP1 CYP2C9 SNRPE SREBF1 GPI MAPRE3 POR CSE1L GLRA1 HNRNPA1 PRLR ACY1 PRNP ALDH1A1 MTR MRE11 HNRNPDL
CXCL8 SNRPA1 CYP1A2 HSPA8 CCL5 FUS IKBKB FYN CRYAB COX6B1 SRSF3 MAPK3 HSPA6 VCAM1 FBLN1 IL1B CLIC1 KDR KCNH6 HRAS TNF HEPH MTF1 STEAP2 PRDX1
ATF1 APP SRPK1 COX5B CASP6 B2M APOB CKM CYCS CRYZ CCNE1 EIF4A1 ATP5PD FOXO4 COX17 NOS1 MAPK1 DRD3 SLC40A1 PDIA3 SLC31A2 PTEN PPARGC1A HIF1A AHR
PABPN1 PEBP1 GSK3B CYP7A1 TFDP1 ARG1 HMBS ATOX1 EPHX1 NME1 TFR2 MT3 PARP1 SF3A2 ATP7A NRF1 HNRNPAB PTBP1 TFAM AQP8 LDHA CCL2 PIK3CA SLC11A2 GPX4
TARDBP HNRNPF PTPN1 PTGS2 NFKB1 ENO3 ANXA4 DRD1 CA2 IGF1 P4HB IGFBP6 AIFM1 CCS TRPM5 HNRNPH1 CCND3 STEAP4 GAPDH PRDX2 CCND1 FN1 PFN1 NEIL2 PSEN1
ADRB2 IL1A IL12B GSR ICAM1 CDKN1A SNRPD2 SLC9A1 PDE5A ACO1 CASP8 EEF1A1 HNRNPL TOP1 CWC22 MT1A SNRPF HDGF TFRC BMX PRL LRP1 FOXO1 OPRD1 SATB1
MBP PTK2 NEIL1 PPIA PGK1 HNRNPA3 RPS2 SCO2 OPRM1 CYP2D6 CCNA2 ATF3 CFL1 BID HMOX1 RAB4A HNRNPU APOA1 HNRNPC NOS2
